microRNA set: GO0000795 synaptonemal complex
Species: Homo sapiens
Database: miEAA, miRWalk GO mature

microRNAs (28):
hsa-let-7b-5p, hsa-miR-1-3p, hsa-miR-1226-3p, hsa-miR-125b-5p, hsa-miR-1303, hsa-miR-148a-3p, hsa-miR-151a-3p, hsa-miR-155-5p, hsa-miR-186-5p, hsa-miR-188-5p, hsa-miR-193b-3p, hsa-miR-200c-3p, hsa-miR-20a-5p, hsa-miR-21-5p, hsa-miR-26b-5p, hsa-miR-296-3p, hsa-miR-30a-5p, hsa-miR-30c-5p, hsa-miR-30e-5p, hsa-miR-31-5p, hsa-miR-324-5p, hsa-miR-335-5p, hsa-miR-421, hsa-miR-484, hsa-miR-615-3p,
hsa-miR-7-5p, hsa-miR-708-5p, hsa-miR-877-3p
